# CHEMBL:CHEMBL580421

Organism: Homo sapiens
Source: Harmonizome dataset DGIdb Drug Targets 2026
Set type: drug
Association: protein-drug associations by data aggregation and curation
Measurement: association by data aggregation

Genes (11):
GAPDH CASP1 BLM RECQL USP1 ALDH1A1 MAPT TP53 VDR CYP1A2 CYP2D6

Link: https://dgidb.org/results?searchType=drug&searchTerms=CHEMBL:CHEMBL580421
